# Persistent pulmonary hypertension

Organism: Homo sapiens
Source: DisGeNET, all sources
Class: Disease or Syndrome

Score below 0.1, mostly text-mined (6):
- EDN1 (endothelin 1)
- AGT (angiotensinogen)
- AGTR1 (angiotensin II receptor type 1)
- CASR (calcium sensing receptor)
- ACE (angiotensin I converting enzyme)
- TRPC6 (transient receptor potential cation channel subfamily C member 6)

UMLS: C1135361
